Organism: Mus musculus
Source: miEAA, miRPathDB GO Biological process mature

microRNAs (1):
- mmu-miR-27a-5p

microRNA set: cell wall disruption in other organism
